# mRNA 3'-end processing (GO:0031124)

Organism: Caenorhabditis elegans
Source: WormEnrichr library GO Biological Process AutoRIF
Set type: genes linked to the term through PubMed papers that mention both

Genes (13):
alg-1 cids-2 dlk-1 gpd-2 gpd-3 mai-1 pfs-2 qua-1 ser-2 ser-5 ssup-72 sydn-1 unc-44
